Organism: Mus musculus
Source: miEAA, NPInter mature

microRNAs (1):
- mmu-miR-320-3p

microRNA set: 4930509E16Rik
